Bladder Diverticulum
Homo sapiens, Harmonizome dataset DisGeNET Gene-Disease Associations

OMIM mapping confirmed by DO. [SN]. (Human Disease Ontology, DOID_11353)

Link: https://www.disgenet.org/browser/0/1/0/C0156273
Set type: disease
Association: gene-disease associations curated from genetic association studies
Measurement: genetic association by data aggregation from genome-wide association and other genetic association studies

Genes (18):
ATP7A, BAZ1B, CLIP2, COL3A1, EFEMP2, ELN, FBLN5, GTF2I, GTF2IRD1, LIMK1, LOX, LTBP4, MLXIPL, PLOD1, RFC2, SALL4, TBL2, TP63
